Transcription factor: DLX4 (distal-less homeobox 4)
Species: Homo sapiens
Database: ChEA3 tissue library, breast
Content: genes co-expressed with the factor in samples of this tissue

Co-expressed genes (300):
RP11-382D8.3, USP11, OR4C9P, PSMD11, OR2A14, RP11-281O15.5, FLVCR1, RP11-1324A7.2, RNASE11, RP11-444B24.2, RP11-79J24.1, MTND2P3, ZNF548, RP11-655B23.1, NXT1, AMER2, FAUP2, AGGF1P8, RP11-667K14.8, FAM163A, GPR75, RFC5, RP11-756D7.1, SETD1A, LAMTOR3P2,
C12orf56, NXT1P1, RP11-368M16.8, SUCLG2P2, PMS2P11, RHNO1, ARL4AP1, ARHGDIG, RBMXL1, RP11-271K11.1, RP11-262M14.2, RP11-552E4.3, AGGF1P7, ATP1B3P1, RPS27AP14, TRAV8-3, AGGF1P4, HSP90AA5P, RPL5P19, RP1-15D7.1, LSM3P4, CTD-3214H19.12, RP11-74M13.5, PPP6R2P1, RBMXP1,
PSMA6P1, TOX4P1, SEC14L3, ZMYM6, KRT8P17, OR2A25, RP11-129H15.4, ACTBP12, OR4A49P, AC105443.2, ARL8A, ZNF663P, PLEKHA3P1, AGGF1P5, IGHV3-35, FNTB, RP11-113C12.4, PECR, CDK5RAP1, AC131097.4, CTD-3222D19.2, CARMIL3, RPL7P50, FAUP1, RPL7P56,
PRMT1P1, DEFB108B, RP11-381O7.3, TEX13A, MRGPRG, SUPT20HL2, BTBD6P1, TBC1D29P, RBM48, EBLN2, NFATC3, FBXW4P1, PRKD2, RINL, CTD-2014N11.1, SYCP2L, ZNF44, ZNF17, TSSK2, RP11-798G7.4, SLC25A19, DUS3L, HLA-T, ARGFXP1, AC096582.9,
DDX39A, USP16, RP11-435I10.3, GYPE, PSAT1P2, TRIM33, RP11-162O14.1, RP11-162O14.2, ZNF382, BRD8, RP11-718B12.1, RP11-182N22.7, KDM2B, FAM131A, PRELID1P1, GABRG3, CALN1, GGNBP1, RP11-213G2.5, RPP38, RP11-126O22.6, S1PR4, MAP7D2, THOC5, MID1IP1,
XRRA1, OR2A12, RP11-543B16.2, ZNF529, KIR3DL2, CCL25, SACK1C, NR2C1, AC002400.1, RBMXP4, CTD-2265D6.2, SMIM21, FAM27D1, DLX3, BMS1P17, PCDHA13, FAM117B, BTBD6, CFAP299, RIMS1, RRN3P1, RP11-995C19.2, FUT3, RP4-734P14.4, TRDJ4,
RAET1M, SYNGR3, RFXANK, DKK4, RP11-126O22.8, CTC-484M2.1, JMY, VIP, ZNF101, NBPF17P, TRIM60, NPM1P43, NHEJ1, HSFY1, TRDJ3, ABCB9, HIGD2B, RP11-23E10.4, RP11-548H18.2, TRDJ2, RP11-621K7.1, TUBBP5, SLC6A3, EP300, POMZP3,
UBE2FP1, RP11-33O4.2, FOXRED2, POLN, RPL13AP23, PINLYP, USP9YP21, PROX1, ASIC1, GGT6, AC009414.1, NBPF12, NKD1, TPT1P3, BLOC1S3, TUBB8P10, AC016734.2, RPL32P9, RP11-325E5.4, FDXACB1, EFNA3, TNR, CEBPG, RP11-314A20.1, NUP214,
XYLB, NSDHL, MIS12, RP13-580B18.2, ZKSCAN2, GPR37L1, RP11-253E3.1, SERPINI1, RP11-383G6.4, TEDC2, VAX1, CALM1P2, AC006960.5, PPP4R3A, RP11-104C4.2, SIVA1, GABRA1, HOXC10, CYP3A43, HAVCR1, APOO, LRRC73, CTD-2651B20.4, ENTREP2, RAB3A,
RPH3A, FGF9, SHISA7, GUK1, TRAV9-2, CDIPTOSP, KLF14, ZNF346, RP11-468E2.4, DMBX1, ACIN1, FREM1, ZNF233, SDR42E1P3, CIMIP4, RMI2, GRIN3B, FOXO6, ANKS6, SMIM45, RP5-875O13.7, SLC5A7, KIFBP, COPS7B, AC129778.2,
VN1R20P, RP11-368M16.9, APBA2, LINC00674, ZNF16, PPFIA3, AC004987.10, IGKV2OR2-1, XKR7, GDPD4, RP11-318K12.1, ULBP1, SETP3, AGGF1P6, AL360294.1, MTCYBP10, IRF9, ZP3, CCDC149, RP11-228G3.1, HSPA8P4, AC074117.13, PM20D1, PRICKLE3, ODAD1,
MARCHF10, QPRT, RP11-138A23.1, SRRD, MTND1P10, AC073150.6, PRPH, FSD1, RP11-98L5.5, RFPL3S, TRDC, GFRAL, PMS2CL, CDK20, NXPH4, BPIFA4P, OR5B3, AXIN2, RBFOX3, PCDHA5, ANKRD63, KRT18P1, AC090505.5, OLIG3, FLJ42102
